PMC9945399-12870 2023 4115 MOESM1 ESM.xlsx-Table S5-Table S5 Putative Functions Of The R2R3-MYB Proteins In P Thomsonii And Arabidopsis MYB
Homo sapiens, Enrichr library Rummagene transcription factors

Study: PMC9945399
Set type: gene sets mined from supplementary tables of open-access papers
Resource: https://rummagene.com/

Genes (19):
- FAU (FAU ubiquitin like and ribosomal protein S30 fusion)
- PSMD1 (proteasome 26S subunit, non-ATPase 1)
- RPS13 (ribosomal protein S13)
- RPS15 (ribosomal protein S15)
- RPS16 (ribosomal protein S16)
- RPS17 (ribosomal protein S17)
- RPS18 (ribosomal protein S18)
- RPS19 (ribosomal protein S19)
- RPS20 (ribosomal protein S20)
- RPS21 (ribosomal protein S21)
- RPS23 (ribosomal protein S23)
- RPS24 (ribosomal protein S24)
- RPS25 (ribosomal protein S25)
- RPS26 (ribosomal protein S26)
- RPS26P11 (ribosomal protein S26 pseudogene 11)
- RPS27 (ribosomal protein S27)
- RPS28 (ribosomal protein S28)
- RPS29 (ribosomal protein S29)
- RPS5 (ribosomal protein S5)
